Organism: Mus musculus
Source: miEAA, GO Annotations indirect mature

microRNAs (21):
mmu-let-7b-5p, mmu-miR-10a-5p, mmu-miR-10b-5p, mmu-miR-1192, mmu-miR-1195, mmu-miR-1199-5p, mmu-miR-297a-5p, mmu-miR-3078-5p, mmu-miR-3089-5p, mmu-miR-3097-5p, mmu-miR-339-5p, mmu-miR-466d-5p, mmu-miR-466i-5p, mmu-miR-466k, mmu-miR-466l-5p, mmu-miR-495-3p, mmu-miR-665-3p, mmu-miR-706, mmu-miR-741-3p, mmu-miR-742-3p, mmu-miR-804

microRNA set: mitochondrial calcium ion transmembrane transport (GO:0006851)
